Organism: Homo sapiens
Source: miEAA, miRWalk Organs mature

microRNAs (1):
hsa-miR-21-5p

microRNA set: Gap Junctions
